# Lordosis

Organism: Homo sapiens
Source: Harmonizome dataset DisGeNET Gene-Phenotype Associations
Set type: phenotype
Association: gene-phenotype associations curated from genetic association studies
Measurement: genetic association by data aggregation from genome-wide association and other genetic association studies

Genes (159):
ACP5 ACTA1 ADAMTS1 AGPAT2 AMER1 AMH ARSD B3GALT6 BAZ1B BCOR BCR BICD2 BIN1 BSCL2 CANT1 CAPN3 CAV1 CAVIN1 CCDC8 CD6 CFL2 CHPT1 CLIP2 COL11A2 COL1A1
COL1A2 COL2A1 COL5A1 COL5A2 COLEC10 COLEC11 COLQ COMP CRKL CRP CRPPA CTSK CUL7 CYP19A1 DES DHDDS DMD DNA2 DNM2 DUX4 DYM DYNC1H1 DYSF EIF2AK3 ELN
EMD ESR1 ESR2 EXOC6B FGFR2 FGFR3 FHL1 FKRP FKTN FLNB FN1 FOS FRG1 FTH1 GALNS GH1 GLB1 GNPTG GNRH1 GPER1 GTF2I GTF2IRD1 HACD1 HERC1 HNRNPA1
HNRNPA2B1 HNRNPH2 HSPG2 IARS2 IGHMBP2 IHH INPP5K ITGA7 KIF1A KISS1R KLC4 KLHL41 KY L1CAM LAMA2 LIAS LIMK1 LMNA LMOD3 MAP3K20 MAPK1 MASP1 MMP13 MTMR14 MYH7
MYL2 NAA10 NEB NECTIN1 NOTCH3 NPR2 NSDHL OBSL1 OPRK1 OPRL1 PCYT1A PDE4A PGR PLEKHG5 PNOC POMC POMGNT1 POMT2 POP1 PPARG PPM1D PROK2 RAB3GAP1 RAB3GAP2 RET
RETREG1 RFC2 ROM1 RYR1 SCN4A SCN9A SELENON SETD5 SGCA SGCG SLC10A7 SMARCAL1 SMCHD1 SPEG SYNE1 SYNE2 SYNGAP1 TBL2 TBX6 TFAP2A TGFB1 TMEM43 TOR1A TPM2 TPM3
TRAPPC11 TRIP11 TRPS1 TRPV4 TTN TWIST1 VCP WNK1 ZC4H2

Link: https://www.disgenet.org/browser/0/1/0/C0024003
